Chromosome maintenance
Homo sapiens, Enrichr library BioPlanet 2019

Set type: genes taking part in a curated pathway
Resource: https://tripod.nih.gov/bioplanet/

Genes (103):
- ACD (ACD shelterin complex subunit and telomerase recruitment factor)
- ATR (ATR checkpoint kinase)
- BRCA1 (BRCA1 DNA repair associated)
- CENPA (centromere protein A)
- CENPH (centromere protein H)
- CENPI (centromere protein I)
- CENPK (centromere protein K)
- CENPN (centromere protein N)
- CENPO (centromere protein O)
- CENPP (centromere protein P)
- CENPQ (centromere protein Q)
- CENPU (centromere protein U)
- DIDO1 (death inducer-obliterator 1)
- DKC1 (dyskerin pseudouridine synthase 1)
- DNA2 (DNA replication helicase/nuclease 2)
- FEN1 (flap structure-specific endonuclease 1)
- FKBP6 (FKBP prolyl isomerase family member 6 (inactive))
- H2AB1 (H2A.B variant histone 1)
- H2AC14 (H2A clustered histone 14)
- H2AC18 (H2A clustered histone 18)
- H2AC20 (H2A clustered histone 20)
- H2AC4 (H2A clustered histone 4)
- H2AC6 (H2A clustered histone 6)
- H2AC7 (H2A clustered histone 7)
- H2AX (H2A.X variant histone)
- H2AZ1 (H2A.Z variant histone 1)
- H2BC1 (H2B clustered histone 1)
- H2BC11 (H2B clustered histone 11)
- H2BC12 (H2B clustered histone 12)
- H2BC12L (H2B clustered histone 12 like)
- H2BC13 (H2B clustered histone 13)
- H2BC14 (H2B clustered histone 14)
- H2BC15 (H2B clustered histone 15)
- H2BC17 (H2B clustered histone 17)
- H2BC21 (H2B clustered histone 21)
- H2BC26 (H2B clustered histone 26)
- H2BC3 (H2B clustered histone 3)
- H2BC4 (H2B clustered histone 4)
- H2BC5 (H2B clustered histone 5)
- H2BC9 (H2B clustered histone 9)
- H3-4 (H3.4 histone, cluster member)
- H4C1 (H4 clustered histone 1)
- HJURP (Holliday junction recognition protein)
- HSPA2 (heat shock protein family A (Hsp70) member 2)
- ITGB3BP (integrin subunit beta 3 binding protein)
- KNL1 (kinetochore scaffold 1)
- LIG1 (DNA ligase 1)
- LMNA (lamin A/C)
- LMNB1 (lamin B1)
- MIS18A (MIS18 kinetochore protein A)
- MIS18BP1 (MIS18 binding protein 1)
- NHP2 (NHP2 ribonucleoprotein)
- NPM1 (nucleophosmin 1)
- OIP5 (Opa interacting protein 5)
- PCNA (proliferating cell nuclear antigen)
- POLA1 (DNA polymerase alpha 1, catalytic subunit)
- POLA2 (DNA polymerase alpha 2, accessory subunit)
- POLD1 (DNA polymerase delta 1, catalytic subunit)
- POLD2 (DNA polymerase delta 2, accessory subunit)
- POLD3 (DNA polymerase delta 3, accessory subunit)
- POLD4 (DNA polymerase delta 4, accessory subunit)
- POLE (DNA polymerase epsilon, catalytic subunit)
- POLE2 (DNA polymerase epsilon 2, accessory subunit)
- POT1 (protection of telomeres 1)
- PRIM1 (DNA primase subunit 1)
- PRIM2 (DNA primase subunit 2)
- RAD21 (RAD21 cohesin complex component)
- RBBP4 (RB binding protein 4, chromatin remodeling factor)
- RBBP7 (RB binding protein 7, chromatin remodeling factor)
- REC8 (REC8 meiotic cohesin complex component)
- RFC1 (replication factor C subunit 1)
- RFC2 (replication factor C subunit 2)
- RFC3 (replication factor C subunit 3)
- RFC4 (replication factor C subunit 4)
- RFC5 (replication factor C subunit 5)
- RPA1 (replication protein A1)
- RPA2 (replication protein A2)
- RPA3 (replication protein A3)
- RSF1 (remodeling and spacing factor 1)
- RUVBL1 (RuvB like AAA ATPase 1)
- RUVBL2 (RuvB like AAA ATPase 2)
- SMARCA5 (SNF2 related chromatin remodeling ATPase 5)
- SMC1A (structural maintenance of chromosomes 1A)
- SMC1B (structural maintenance of chromosomes 1B)
- SMC3 (structural maintenance of chromosomes 3)
- STAG1 (STAG1 cohesin complex component)
- STAG2 (STAG2 cohesin complex component)
- STAG3 (STAG3 cohesin complex component)
- SYCE1 (synaptonemal complex central element protein 1)
- SYCE2 (synaptonemal complex central element protein 2)
- SYCP1 (synaptonemal complex protein 1)
- SYCP2 (synaptonemal complex protein 2)
- SYCP3 (synaptonemal complex protein 3)
- SYNE1 (spectrin repeat containing nuclear envelope protein 1)
- SYNE2 (spectrin repeat containing nuclear envelope protein 2)
- TERF1 (telomeric repeat binding factor 1)
- TERF2 (telomeric repeat binding factor 2)
- TERF2IP (TERF2 interacting protein)
- TERT (telomerase reverse transcriptase)
- TEX12 (testis expressed 12)
- TINF2 (TERF1 interacting nuclear factor 2)
- UBE2I (ubiquitin conjugating enzyme E2 I)
- WRAP53 (WD repeat containing antisense to TP53)
